Organism: Homo sapiens
Source: ChIP-Atlas target genes
Method: ChIP-seq peaks within 5 kb of the transcription start site, averaged over public experiments; at most 1,000 genes are listed

Genes ranked by mean peak score (1000):
NPAS4, HTR5A, IQSEC3, XKR7, NKX1-1, QTRT1, LIN28A, WASHC2C, FANCD2, MTRNR2L2, MSH3, DHFR, MTRNR2L1, CPLX2, INSM2, VPS33A, BARHL1, UTP20, L1CAM, TRIP4, RAB37, TRMT1, NACC1, MTRNR2L8, FAM24A,
MAPK8IP2, CYB5R4, FRG2C, SUMF1, SCFD2, MARCHF8, TPH2, CELSR3, RTBDN, UTP25, NUP214, CCDC86, WASHC5, NSMCE2, MTFR2, RNF166, CTU2, EXOC3L1, COMMD9, ATP6V0D1, AGRP, MATCAP1, SMIM17, RBM19, NME1-NME2,
NME1, RABL2B, TSN, POLR2J3, WASHC2A, HPCA, YARS1, S100PBP, CRNKL1, CFAP61, ACOX3, RTF2, SPATA25, NEURL2, CTSA, EPHA10, KAT2B, FBXW9, CHGB, WDR74, EIF2D, CPEB4, STMN3, RTEL1, TSR3,
GNPTG, NUF2, RTN4RL1, DPH1, TBL3, GTF2H3, EIF2B1, RRP15, LSM12, G6PC3, IPO4, NAGPA, SPNS1, USP30, NOL7, MCOLN1, ZNF497, MFSD1, SUPV3L1, TAF13, HEXA, WFDC3, DNTTIP1, TRMT6, MCM8,
NOC4L, DDX51, LRRC59, VAC14, VTA1, NMBR, MRPL40, HIRA, SLX1B, SLX1A, BOLA2B, BOLA2, WDR4, TMEM208, FBXL9P, RNF151, TRUB2, COQ4, EIF2B3, SHQ1, ULK4, LAMP1, CWC25, RAP1GAP, PGBD5,
UBA52, KLHL18, KIF9, CDK5RAP1, HMGB1, GPATCH3, TRMO, IFT56, TRIAP1, METTL1, EEF1AKMT3, CYP27B1, TTF1, CFAP77, BOLA2-SMG1P6, H4C12, COMMD4, DLGAP3, DUS2, DDX28, STX16, ACTR6, CRBN, EDC3, IDH3B,
EBNA1BP2, CFAP57, ZNF165, SULT1A4, SULT1A3, TMEM186, PMM2, FAAP20, UGGT1, TOR1A, HES3, RABL2A, TRMT61B, IQGAP3, NAT10, ZNF778, EXOSC5, BCKDHA, AP3D1, WIPI1, CRKL, KIF15, KIAA1143, MMUT, CENPQ,
DYNC2I1, ECSIT, HEATR1, SSNA1, ANAPC2, VGF, ABT1, DUX4, IQCH, AAGAB, DHDDS, BIRC5, GRWD1, SPEF1, SLC25A26, UBXN11, COG7, RRP12, SGO1, GLRA1, ZNF23, NOL10, H4C15, H4C14, FAF1,
URB1, PPIL4, SLF1, KIAA0825, VPS50, HEPACAM2, SLC39A3, USP2, C8orf33, ZNF721, PIGG, TEKT2, ADPRS, MDN1, SECISBP2L, FASTKD4, RNASEH1, LRRC47, TSEN54, CASKIN2, KDM5B, CHRM4, TFIP11, SEC14L1, SVOP,
C16orf46, LZTFL1, LTV1, SF3A3, ENDOV, DHX40, ATG14, PCOTH, MIPEP, LARS2, MRPS23, PUS1, IPO11, EXOC2, FBXO32, RAD9A, LHFPL5, DNAJC25-GNG10, DNAJC25, TMEM242, NAGK, KICS2, TTC27, TSFM, PCNA,
CKMT1A, ZFPL1, CATSPERH, CDCA5, CFAP263, MRPL27, EME1, GATB, RBM48, PEX1, ZNF593, C1orf232, CENPW, KLHDC4, IARS1, NCBP2AS2, NCBP2, RIMOC1, PPIP5K1, CKMT1B, DHX37, BRI3BP, FCF1, AREL1, DDX19A,
PARL, RDH5, ITGA7, BLOC1S1, CFAP410, SMIM5, NLE1, RBM28, OXNAD1, LOC112694756, DPH3, UQCC4, MRM3, GLOD4, MTHFD1L, TMEM230, AAR2, CFAP299, AP5Z1, DUS3L, CCNA2, ZFYVE1, EXO1, C1orf159, GBA1,
DNAJC11, DDX46, STX18, UTP15, TRMT44, ANKRA2, VPS53, POMZP3, RAD54L, PDE6D, COPS7B, SPRYD4, DYNLL1, FRG2, IFT38, C16orf90, RBKS, BABAM2, MRPS15, SNRPE, POLR3D, DNAJC6, CYB561D1, SYNJ1, C6orf89,
NEK2, TACO1, ABCF1, SEC13, RPTOR, OPA1, EIF2S1, ATP6V1D, ZBTB9, CKAP2L, ZNF212, BLM, PEX3, ADAT2, SHCBP1, NDUFAF5, ESF1, BUB1B, HCFC2, GLT8D2, CDC25A, MTIF2, URB2, TAF5L, UBN2,
H4C3, H1-6, NUP35, TOMM22, BCAS3, BRMS1, B4GAT1, MRPL4, KLHL12, GFM1, WDR36, SLC25A51, PPAN-P2RY11, PPAN, NUBPL, ANGPTL6, LDAH, USPL1, BDP1, CCDC116, SAR1B, ZMPSTE24, NFE2L2, NDUFV1, SNRPC,
PNPT1, AARS2, SYF2, NEK10, FAM187A, EFTUD2, DNAAF19, GPATCH4, ZBTB45, RNMT, MIMS1, SKIC2, NELFE, SF3B5, SURF6, NUP107, TFB2M, SMG8, OGDH, CNST, LSM5, AVL9, MRPL21, IGHMBP2, PLEKHM3,
NOL6, SYP, PRKAR1B, TTC23L, ERLIN2, INTS12, GSTCD, GPN1, CCDC121, EMC4, XRN2, MED23, VARS1, MRPL20, ZNF26, DCAF10, SIGLEC10, IFT172, VMA12, POLDIP2, ODF2, KNOP1, IQCK, BICDL1, HIF1A,
TNFRSF21, MKS1, KCNH7, NOP16, HIGD2A, HAGH, FAHD1, BMS1, NUP54, H4C11, RPS7, CEP55, DIABLO, MCM7, AP4M1, PDE4C, MED15, ZSCAN22, WDR53, FBXO45, STK11IP, GRN, SRRM3, MOCS3, DPM1,
SPTLC1, NOL8, CENPP, TTLL11, DCLRE1B, AP4B1, REXO5, RAD51, ERI2, ATP6V1H, NPPB, LAMTOR5, SUPT7L, SLC4A1AP, TOMM6, KAT5, MUL1, CFAP298-TCP10L, CFAP298, PSMG4, ZNF530, RRM2, DNAJB12, SNRPB2, FAM228B,
POLD3, SLC38A7, SNRNP200, TAF11, ANKS1A, SNAP25, TMEM222, TAMM41, RBM45, PDE11A, ATR, LONP2, CDK11B, ABCC11, FN3K, DPY19L4, TRAPPC2L, SF3B6, GALNS, KLF1, GCDH, ABCA3, PHOSPHO2, CFAP210, IMP4,
VMA22, DDX41, LSG1, SYS1, NAPA, UBFD1, EARS2, COPS8, ADPGK, SLC25A16, FAM149B1, ECD, ITGB1, FBXL20, NDUFS3, KBTBD4, CHMP1B, PGS1, ATAD3B, NOP9, DHRS1, FAM222A, VPS11, ZNRD2, FAM89B,
NBPF1, KIF23, SLC7A6OS, PRMT7, B3GAT3, SMYD5, ANAPC10, ABCE1, CFDP1, PSMD3, CHRNB2, SELENOH, RBSN, UFSP2, CFAP96, FBXW8, MOK, SAP30BP, RECQL5, CEP162, TRMT2A, RANBP1, POLR1B, GOSR2, MAD2L1,
RRP8, ILK, GDAP1, MRPS16, FARSB, AHI1, TAF3, MAGOH, RANBP2, MRPL44, EIF3H, UBL5, MOB4, PSME3, CIAO2B, CES2, SLC35B1, MRPS35, LOC101928764, GTF3C4, DDX31, ATP6V1C1, UROD, HECTD3, FITM2,
STAT1, FBXW2, NDUFS7, ZNG1E, ZNG1C, PARG, HIPK1, CCDC59, RPL6, PTPN11, GTPBP10, EIF4EBP1, OAZ3, MRPL9, TOP3B, TIMM23, VIRMA, SYT5, NUDT15, SNF8, MITD1, POLR3F, DZANK1, MMP24, IRF9,
PIGU, KIF20A, BRD8, UCHL5, RO60, H3C2, FBXO5, TBP, PSMB1, PDPR, MIS18A, EIF1AD, BANF1, MRPS18C, HELQ, SLC35A3, DPP8, AURKAIP1, SCRN3, CIRSR, LRRC37A3, YPEL5, PPIH, ZBTB49, LYAR,
TMEM181, PPIL2, TOMM5, MORN2, DHX57, SCNM1, MFF, LYSMD1, USP14, OSER1, ZNF200, PGBD4, EMC7, FKBP1A, ANKRD42, HSPBP1, BRSK1, BBS1, PINX1, ERAL1, GMCL1, SKA3, MRPL57, KCTD5, RRS1,
ADHFE1, LONP1, CLCN7, CATSPERD, PBK, KIF18B, NDC80, METTL4, TADA2B, CFAP184, ZNG1B, STYXL1, ITGB3BP, EFCAB7, RBBP5, METTL2A, LTN1, H4C2, ZSCAN25, ZKSCAN4, LRP2BP, ANKRD37, ZNG1F, BBS5, FOXJ1,
KIF3B, ERLEC1, ASB3, DDX21, WDHD1, SOCS4, PRRT1, PPT2, IPO13, PALB2, DIAPH1, DCTN5, CDK7, SF3A1, CCDC157, WDR48, SCN11A, TOM1L2, DRC3, DHX16, RIF1, CMTR1, PSMF1, NDUFB3, HYCC2,
CSTF1, AURKA, APTX, NAA40, METTL2B, MARS2, EXOSC3, TMEM167B, THOC3, CCDC146, POC5, NET1, RRP1, TMEM41A, AXDND1, TOP3A, SMCR8, MIA3, SRFBP1, SCAMP5, TBC1D19, XPO5, POLH, NUP153, UQCC1,
SGO2, TTC4, CATSPERG, PDCD2, SCRT1, NDUFAF6, NECAP2, CDK11A, TMEM101, MAPKAPK5, WDR45B, THAP5, SLC35E1, DNAJB9, CFAP69, CEP135, ATAD3A, COMMD1, ARL8B, TBC1D13, UBE2Q1, COX16, ZNF3, MRTO4, EMC1,
CCT2, RTTN, RUMY3, EIF3CL, EIF3C, CARS1, PLD6, INTS7, DTL, YIF1A, TMEM151A, UTP23, HERPUD1, STAM2, CCNL1, CCDC92B, CABP7, ZNF791, ZNF490, DDX18, RPUSD4, SIRAL1, SSBP1, DUS4L-BCAP29, DUS4L,
COG5, DDX1, PBRM1, GNL3, DNAJC9, SNAPC5, MIGA1, CCNB1, SMN2, SMN1, DNAJC16, CASP9, PISD, WBP1, INO80B, ZNG1A, MRPS2, HPS5, GTF2H1, PIERCE1, RPL27, SLC35H1, CDC6, EEF1AKMT4-ECE2, EEF1AKMT4,
ALG3, MRPL10, LRRC46, ZCCHC7, BAIAP2, TRAPPC6A, SART1, BLOC1S3, THOC1, TM9SF1, ASB6, POLR2K, FBXO43, WDR70, NMNAT1, LZIC, NEU1, CIAO3, PEX19, THADA, DYNC2LI1, POLR1F, SLC38A12, NAT9, UFD1,
CDC45, CDC37, CCDC150, DNTTIP2, GOT2, CCNDBP1, SSU72, SAMD10, PRPF6, TK1, DNAAF8, ANKS3, PC, TUT1, POLR2J, LTO1, SLC12A9, TEFM, ATG7, MFAP3, GAR1, FAM114A2, CCNE2, RFC1, TMEM248,
HECTD1, TMEM79, SMG5, KTI12, CCDC137, ANAPC1, DCP1A, FAM227B, DTWD1, ZC3H18, RBM18, MRRF, DYNLT2, ERMARD, MEA1, KLHDC3, ISY1-RAB43, ISY1, ROMO1, NUFIP1, NFS1, GPALPP1, VMP1, PTRH2, CFAP43,
ZNF425, ZNF398, ZNF696, RWDD1, MRPS31, MCCC1, EIF4H, DNAJC24, DCDC1, ATIC, AP3S2, ZNF622, TTC16, PTRH1, SPCS1, GLT8D1, UBOX5, SLBP, FASTKD5, TFPT, PRPF31, C19orf53, TUFM, SH2B1, NSFL1C,
PMPCB, FDX2, AURKB, RMND1, KIFC1, DCPH1, USP36, COX10, SCG3, NRL, SLC33A1, SETD6, ALG1, GARS1, PAFAH2, NUP93, GPATCH1, NKIRAS1, COG2, THOC5, PSMB2, CFAP54, POLR3B, PAK1IP1, C6orf52,
NEIL3, TOPBP1, TF, RLF, PMPCA, ENTR1, MAK16, MANBAL, EFHC1, DNAH7, FBXO22, BRIX1, HSDL1, DNAAF1, DZIP3, CIP2A, ANAPC5, MED11, SNRPD1, RINT1, HM13, XYLB, CWF19L1, TMCO1, TATDN3,
NSL1, SLC25A53, POLR1H, TAS1R1, NOL9, CUL9, PSMD14, TRIM52, STK36, RNF25, PSMD9, HPD, BRF2, RECQL, GOLT1B, CCNL2, ATP5MC1, STOML2, RAB5IF, HINT3, CRY2, CEP43, UBIAD1, NDUFB7, NRAS,
UBE3B, POLR3E, NUDT1, MRM2, SLC39A11, WDR46, PFDN6, SRGAP2B, SLC25A46, RUMY4, MRPL55, LLPH, INPP5K, RAD18, PRCP, DDIAS, ZNHIT6, STK16, GLB1L, GET4, ZNF17, WHR1, DXO, TAF1C, MRPL12

Factor: ARID4B (AT-rich interaction domain 4B)
